poly-pyrimidine tract binding
Homo sapiens, Harmonizome dataset GO Molecular Function Annotations 2015

Interacting selectively and non-covalently with any stretch of pyrimidines (cytosine or uracil) in an RNA molecule. (Gene Ontology, GO_0008187)

Link: http://amigo.geneontology.org/amigo/term/GO:0008187
Set type: molecular function

Genes (15):
ATXN1, CPEB2, DIS3L2, HNRNPC, HNRNPH1, KHDRBS1, KHDRBS2, MSI1, MSI2, PABPC1, PABPC4, PATL1, PNPT1, PTBP1, RBM11
